Organism: Mus musculus
Source: Gene Ontology annotations
Aspect: biological process
Evidence codes: IMP mutant phenotype; TAS traceable author statement

Genes annotated directly (6):
- Abl1 (Abl proto-oncogene 1, non-receptor tyrosine kinase): acts upstream of or within, IMP (occurs in peritoneal cavity) PMID:19228876
- Ahr (aryl-hydrocarbon receptor): involved in, TAS PMID:15681594
- Enpp1 (ectonucleotide pyrophosphatase/phosphodiesterase 1): involved in, IMP PMID:23169635
- Hif1a (hypoxia inducible factor 1, alpha subunit): acts upstream of or within, IMP PMID:11854513
- Sh2b2 (SH2B adaptor protein 2): acts upstream of or within, IMP PMID:14993264
- Tnfaip3 (tumor necrosis factor, alpha-induced protein 3): involved in, IMP PMID:21088135

GO term: B-1 B cell homeostasis
The process of regulating the proliferation and elimination of B cells of the B-1 subset such that the total number of B-1 B cells within a whole or part of an organism is stable over time in the absence of an outside stimulus. B-1 B cells are a distinct subset of B cells characterized as being CD5 positive, found predominantly in the peritoneum, pleural cavities, and spleen, and enriched for self-reactivity.
Identifier: GO:0001922
Synonyms: B-1 B lymphocyte homeostasis; B-1 B-cell homeostasis; B-1 B-lymphocyte homeostasis
Parent terms: is a B cell homeostasis
